# ubiquitin-protein transferase activity

Organism: Rattus norvegicus
Source: Gene Ontology annotations
Aspect: molecular function
Evidence codes: IBA biological aspect of ancestor; IDA direct assay; IEA electronic annotation; IMP mutant phenotype; ISO sequence orthology; ISS sequence or structural similarity; NAS non-traceable author statement; TAS traceable author statement

Catalysis of the transfer of ubiquitin from one protein to another via the reaction X-Ub + Y = Y-Ub + X, where both X-Ub and Y-Ub are covalent linkages.

Genes annotated directly (41):
- Nedd4 (NEDD4 E3 ubiquitin protein ligase): enables, IDA PMID:20159449; IEA
- Nedd4l (NEDD4 like E3 ubiquitin protein ligase): enables, IDA PMID:19953087; IEA
- Ube2b (ubiquitin-conjugating enzyme E2B): enables, ISS (has input UniProtKB:P35222); ISO
- Bard1 (BRCA1 associated RING domain 1): contributes to, ISS; ISO
- Anapc11 (anaphase promoting complex subunit 11): contributes to, IEA; ISO | enables, IEA
- Klhl42 (kelch-like family, member 42): contributes to, IEA; ISO
- Rnf20 (ring finger protein 20): contributes to, IEA; ISO | enables, IEA; ISO
- Map3k1 (mitogen-activated protein kinase kinase kinase 1): enables, IMP PMID:12049732
- Lnx1 (ligand of numb-protein X 1): enables, IBA; IEA; ISO
- Siah1 (siah E3 ubiquitin protein ligase 1): enables, IDA PMID:11786535; ISS; IEA; ISO
- Ube2c (ubiquitin-conjugating enzyme E2C): contributes to, IEA; ISO | enables, ISO
- Klhl21 (kelch-like family member 21): contributes to, ISS; IEA; ISO
- Ube2g1 (ubiquitin-conjugating enzyme E2G 1): enables, IDA PMID:10329663; ISS; ISO
- Ube2d3 (ubiquitin-conjugating enzyme E2D 3): enables, IDA PMID:7826319; ISS; ISO
- Ube2s (ubiquitin-conjugating enzyme E2S): contributes to, ISS; IEA; ISO | enables, ISO
- Trim63 (tripartite motif containing 63): enables, IDA PMID:11679633
- Klhl9 (kelch-like family member 9): contributes to, IEA; ISO
- Dtl (denticleless E3 ubiquitin protein ligase adapter): contributes to, IEA; ISO
- Brca1 (BRCA1, DNA repair associated): enables, IEA; ISS; IBA; ISO
- Rnf4 (ring finger protein 4): enables, IMP PMID:14987998; IDA PMID:18408734
- Dzip3 (DAZ interacting zinc finger protein 3): enables, IBA; IEA; ISO
- Rnf135 (ring finger protein 135): enables, ISS; IBA; ISO
- Ube2n (ubiquitin-conjugating enzyme E2N): enables, IMP PMID:11882492; ISS; IEA; ISO
- Siah2 (siah E3 ubiquitin protein ligase 2): enables, NAS PMID:11786535; ISS; IEA; ISO
- Rnf103 (ring finger protein 103): enables, IEA; ISS; IBA; ISO
- Mdm2 (MDM2 proto-oncogene): enables, IMP PMID:16330492; IEA; ISO
- Cul3 (cullin 3): contributes to, ISS; IEA; ISO
- Rbx1 (ring-box 1): contributes to, ISO | enables, IEA
- Maea (macrophage erythroblast attacher, E3 ubiquitin ligase): contributes to, IBA | enables, IEA
- Fbxo32 (F-box protein 32): enables, TAS PMID:12782319
- Ube2d2 (ubiquitin-conjugating enzyme E2D 2): enables, IDA PMID:18359941; ISS; ISO
- Chfr (checkpoint with forkhead and ring finger domains): enables, IBA; IEA; ISO
- Rnf168 (ring finger protein 168): enables, IEA; ISS; IBA; ISO
- Rnf40 (ring finger protein 40): contributes to, ISO | enables, IDA PMID:12121982; IEA
- Cul5 (cullin 5): enables, TAS PMID:12821186
- Ube2i (ubiquitin-conjugating enzyme E2I): enables, IDA PMID:9013644
- Klhl20 (kelch-like family member 20): contributes to, ISS; ISO | enables, ISO
- Rnf2 (ring finger protein 2): contributes to, ISS; ISO
- Ube2d1 (ubiquitin-conjugating enzyme E2D 1): enables, IDA PMID:18359941; ISS; ISO
- Rnf34 (ring finger protein 34): enables, IDA PMID:12859687
- Npb (neuropeptide B): contributes to, IEA

Genes annotated directly: enables, IEA (45):
AABR07001519.1, Ankib1, Btrc, Cbl, Cblb, Cblc, ENSRNOG00000066935, G2e3, Hectd1, Hectd2, Hectd4, Hecw1, Hecw2, Herc1, Herc2, Herc3, Herc4, Herc6, LOC100910895, LOC134479414, LOC134479420, LOC134479421, Mib1, Mul1, Nsmce2,
Ppil2, Rchy1, Rfwd3, Rmnd5a, Rmnd5b, Rnf114, Rnf14, Rnf144a, Rnf166, Rnf19a, Rnf19b, Rnf217, Trip12, Ube3b, Ube3c, Ube4a, Ube4b, Ubox5, Ubr5, Wdsub1

Genes annotated directly: enables, IBA (9):
- Lnx2 (ligand of numb-protein X 2)
- LOC102557137 (E3 ubiquitin-protein ligase RNF168-like)
- Marchf2 (membrane associated ring-CH-type finger 2)
- Marchf3 (membrane associated ring-CH-type finger 3)
- Nsmce1 (NSE1 component of SMC5/6 complex)
- Rnf113a1 (ring finger protein 113A1)
- Rnf113a2 (ring finger protein 113A2)
- Rnf146 (ring finger protein 146)
- Rnf169 (ring finger protein 169)

Genes annotated directly: enables, IBA; ISO (4):
Ttc3 Rnf141 Trim36 Rnf182

Genes annotated directly: enables, ISO (35):
Asb4, Cdc34, Chmp2a, Fbxl14, Fbxo11, Magel2, Marchf1, Marchf8, Peli1, Peli3, Rbck1, Rhot1, Rnf139, Rnf208, Rnf25, Rnf6, Traip, Trim13, Trim25, Trim3, Trim32, Trim37, Trim5, Trim62, Ube2a,
Ube2d2b, Ube2e1, Ube2e2, Ube2e3, Ube2g2, Ube2l3, Ube2m, Ube2q2, Ube2r2, Ubr1

Genes annotated directly: enables, IEA; ISO (67):
Rnf220 Rnf186 Smurf1 Trim28 Wwp2 Rc3h1 Rnf115 Rnf5 Ube2h Tnfaip3 Uhrf2 Traf7 Stub1 Trim47 Marchf6 Rnf144b Traf3 Lrsam1 Dtx3l Rnf31 Malt1 Ube2k Trim65 Amfr Zfp91
Trim68 Ube2o Arel1 Ube3a Birc3 Fbxo4 Znrf3 Mylip Rnf167 Cnot4 Wwp1 Brap Shprh Birc6 Pja2 Rnf8 Ubr3 Trim21 Arih1 Trim24 Zswim2 Ube2t Birc7 Fancl Smurf2
Neurl1 Rlim Rbbp6 Znrf1 Trim27 Mib2 Fbxw11 Rnf125 Birc2 Arih2 Rag1 Rnf41 Topors Ltn1 Rnf181 Rnf43 Itch

Genes annotated directly: enables, ISS; IEA; ISO (5):
Nhlrc1 Rnf13 Trim11 Trim17 Trim69

Genes annotated directly: enables, ISS; ISO (11):
- Mgrn1 (mahogunin ring finger 1)
- Pdzrn3 (PDZ domain containing RING finger 3)
- Rnf130 (ring finger protein 130)
- Rnf152 (ring finger protein 152)
- Rnf187 (ring finger protein 187)
- Trim2 (tripartite motif-containing 2)
- Trim23 (tripartite motif-containing 23)
- Trim71 (tripartite motif containing 71)
- Ube2w (ubiquitin-conjugating enzyme E2W)
- Uhrf1 (ubiquitin-like with PHD and ring finger domains 1)
- Xiap (X-linked inhibitor of apoptosis)

Genes annotated directly: contributes to, ISO (4):
- Klhl13 (kelch-like family member 13)
- Ddb2 (damage specific DNA binding protein 2)
- Bcor (BCL6 co-repressor)
- Fbxl3 (F-box and leucine-rich repeat protein 3)

Genes annotated directly: enables, IEA; ISS; ISO (4):
Hace1, Huwe1, Prkn, Traf6

Genes annotated directly: enables, IEA; IBA; ISO (5):
- Hectd3 (HECT domain E3 ubiquitin protein ligase 3)
- Marchf4 (membrane associated ring-CH-type finger 4)
- Obi1 (ORC ubiquitin ligase 1)
- Rnf213 (ring finger protein 213)
- Traf2 (Tnf receptor-associated factor 2)

Genes annotated directly: enables, IEA; IBA (6):
Prpf19, Rspry1, Marchf11, Rnf123, AABR07057423.1, Marchf9

Further genes annotated to more specific terms (190):
Aktip, Ark2c, Armc5, Asb1, Asb12, Asb2, Bfar, Bspry, C1h10orf90, Cbll1, Ccnb1ip1, Ccnc, Cdc42, Cdk8, Cop1, Cul4a, Dcst1, Dtx1, Dtx2, Dtx3, Dtx4, E4f1, Fancf, Fbxl22, Fbxo17,
Fbxo30, Fbxo40, Fbxo44, Fbxo6, Hdac6, Hltf, Irf2bp1, Irf2bpl, Jade2, Kcmf1, LOC120099227, LOC134486093, Lonrf1, Lonrf2, Lonrf3, Marchf10, Marchf5, Marchf7, Med1, Med10, Med11, Med12, Med17, Med18, Med20,
Med21, Med23, Med24, Med27, Med30, Med31, Med6, Med7, Med8, Mefv, Mex3c, Mid1, Mid2, Mkrn1, Mkrn2, Mkrn3, Msl2, Mycbp2, Nccrp1, Neurl1b, Neurl3, Neurl4, Nfx1, Nosip, Nt5c2,
Pcgf3, Pcgf5, Peli2, Pex10, Pex2, Phf7, Pias4, Pja1, Ppp1r11, Rabgef1, Rad18, Rad51d, Rad54l2, Rc3h2, Rffl, Rfpl4a, Ring1, Rnf10, Rnf11, Rnf111, Rnf112, Rnf11l2, Rnf121, Rnf122, Rnf126,
Rnf128, Rnf133, Rnf138, Rnf138l1, Rnf145, Rnf149, Rnf150, Rnf151, Rnf157, Rnf170, Rnf180, Rnf183, Rnf185, Rnf212b, Rnf215, Rnf216, Rnf225, Rnf227, Rnf26, Rnf38, Rnf39, Rnf44, Rnf7, Rnft1, Rnft2,
Sh3rf1, Sh3rf2, Sh3rf3, Sharpin, Siah3, Syvn1, Taf1, Tmem129, Toporsl, Traf3ip2, Traf4, Traf5, Trim10, Trim15, Trim16, Trim26, Trim30c, Trim31, Trim33, Trim34, Trim35, Trim39, Trim40, Trim41, Trim43a,
Trim44, Trim45, Trim50, Trim52, Trim54, Trim55, Trim56, Trim58, Trim59, Trim6, Trim66, Trim7, Trim72, Trim8, Trim9, Triml1, Triml2, Ube2d4l1, Ube2g1l1, Ube2j1, Ube2j2, Ube2l6, Ube2q1, Ube2q2l, Ube2u,
Ube2v1, Ube2v1l1, Ube2z, Ube3d, Ubr2, Ubr4, Ubr7, Vps11, Vps18, Wdr24, Wsb1, Zfp598, Znfx1, Znrf2, Znrf4

Identifier: GO:0004842
Parent terms: is a ubiquitin-like protein transferase activity
Child terms with annotated genes: ubiquitin protein ligase activity (364); ubiquitin conjugating enzyme activity (39)
